# twin sensillum of margin 1

Organism: Drosophila melanogaster
Source: FlyBase phenotype annotations (phenotypic class, or the anatomical structure affected)

One of two large campaniform sensilla at the most distal point of the wing margin of the distal costa. It is innervated by the first born of the twin sensilla neurons.

Genes whose perturbation gives this phenotype (2):
- ara (araucan): ara<DFM3> PMID:8620542
- N (Notch): N<Ax-1> PMID:2209462; N<Ax-71d> PMID:2209462; N<Ax-E2> PMID:2209462; 1 more

Identifier: FBbt:00004338
Synonyms: d-TSM; distal twin sensillum of the wing margin; wing nerve TSM(1)
Parent terms: is a wing campaniform sensillum; part of wing margin
